# ZNF101 (zinc finger protein 101)

Organism: Homo sapiens
Source: ChEA3 tissue library, cervix
Content: genes co-expressed with the factor in samples of this tissue

Co-expressed genes (300):
SSTR2, TAF8, GABPB2, SLC19A3, IFT22, GNRHR2, OPA3, ZNF70, COX18, MBD5, SLC36A2, CA5A, HERC2P8, CLN8, HERC2P5, ZBTB8B, CPAMD8, RP11-648O15.1, ZNF264, HNRNPA1P54, SYT5, EPHA10, AS3MT, NOTO, ILKAP,
POLN, HMGB1P39, TMEM116, RP11-153M7.3, GRAMD4P3, LRMDA, SNX29P2, C4orf36, CCDC144NL, SLC14A1, ZDHHC15, RP11-74M13.4, PDE4C, COL28A1, SEC14L6, KANK3, TMC1, LMOD3, IQCN, ZNF677, ZNF432, TIPE3, LRRC37A5P, ZNF726, GP2,
GUSBP5, AIRIM, RSPH3, NIBAN3, ZNF439, MYOG, GDF5-AS1, ZNF99, C10orf67, TLR7, CELP, RP11-229P13.2, KCNA7, TMEM67, ZNF250, PGBD4, EXD1, CLCN3P1, TSLIG3C, RP11-231P20.6, LRCH3, RPL21P122, UGT2A1, TBXA2R, PPM1D,
GFRAL, CEP112, PRORY, ABCC13, SLFN12L, COL9A1, PLA2G4D, HTN1, FTH1P2, BCAS4, KCNH6, PTPN7, SNX18P12, ZNF487, FBXL18, CHRNB4, KNG1, ZNF8, FREM2, RPS11P6, SKA2P1, PDE1B, SV2B, AC068044.1, FAM197Y2,
AP006285.1, AP006285.2, PCDHB16, CATSPER2, RPSAP46, GFOD2, SUCLG2P4, OR7E21P, SUN3, BHMT, TTLL10, RNF125, RP4-673D20.3, LAMB4, SLC30A8, LGALS14, MYH4, CCDC27, CH17-125A10.1, SNX18P14, RAC1P4, WDR93, AC126365.1, ZIC4, INSL3,
KRTAP5-4, MCHR2, MYH13, RBMXP2, CCDC60, ATP12A, SPTSSB, WFDC11, RP1-140J1.4, KRT8P24, RP11-417N10.5, OLA1P2, KRT18P51, SLC39A5, HNRNPABP1, RP11-262D11.2, HAVCR1, ZNF829, NBEAP1, HNRNPA1P43, RP4-701O16.5, CTD-2349B8.1, ORAI2, GPR4, DZANK1,
ENDOV, PPIAP13, NAP1L1P1, ZNF492, DMGDH, AC138517.6, UGT1A1, AC092933.4, HELB, DMC1, DYNC2LI1, ZFP2, GLYATL2, RP11-457M11.6, GOLGA2P9, NOXO1, LYRM4, RP11-805F19.4, RASL10A, RAB36, EIF1AY, MYL10, RAMP3, CDC5L, LRTOMT,
AC004076.7, SHH, SRP72P2, PDE6A, MTHFD2P1, CRX, RP3-499B10.3, NSG1, DSCAM, RPL12P42, LRRC43, PMCHL2, C6orf141, P2RX2, PARP15, PCDHB1, ATP1A4, ZNF875, TRIM69, MPP4, BCAS3, TUBA5P, RGS11, MITD1, AL354828.2,
PADI4, CYCSP35, PLEKHM1P1, GFRA1, CTB-134H23.3, CCDC150, OTUD6A, PPP1R14BP2, TEKT3, NRROS, SAR1B, LRRTM4, AMD1P4, METTL2B, PCDH11X, RP11-542C16.2, DCUN1D3, CCDC24, ZNF440, TMEM41B, ZNF419, DNM1P46, ZNF506, BDKRB1, PCSK2,
CRCP, ZSWIM7, FAM161A, KCNG4, NPAP1P2, VSIG1, FUT2, CFAP251, ZNF461, TAPBPL, SULT2A1, LLNLF-173C4.1, NLGN4Y, PCP4, HNRNPA1P40, NRL, SEPTIN14, RP11-302B13.1, SLC27A5, FCGR2A, CHST12, BCDIN3D, AC027612.3, NKAP, ZNF716,
AC098614.2, FHIT, ABHD1, EEF1A1P5, C2, ZNF552, TMC5, ZNF540, AC074019.2, ZNF321P, USP9Y, AC145141.1, ILDR1, RP11-58E21.1, CTB-50L17.14, CNKSR3, MAP4K1, B3GALT1, CALM2P2, FAM180A, DUSP28, TRAPPC2, PCDHGA8, RPH3A, MTFMT,
TSPAN19, GTF2IRD2P1, RP5-1000K24.2, RP11-756P10.3, GNGT1, EMC3-AS1, KCNMB2, ACSBG1, CCDC125, FSD1, ZIM3, CYP2B6, TBC1D27P, DEPDC4, NPM1P27, ZNF268, RELN, TCEANC2, LY6G5C, RPLP0P2, KAT7, XXBAC-BCX105G6.12, RNASEH2B, YIPF4, RP11-553P9.1
